BJAB
Homo sapiens, Harmonizome dataset Klijn et al., Nat. Biotechnol., 2015 Cell Line Gene Expression Profiles

The malignant human B-cell-line BJAB is a EBV-negative Burkitt-like lymphoma cell line. (BRENDA Tissue and Enzyme Source Ontology, BTO_0001931)

Set type: cell line
Association: gene-cell line associations by differential expression of gene across cell lines
Measurement: gene expression by RNA-seq

High expression (1639):
NADK2, KBTBD3, PRIMPOL, TRAPPC11, PURA, MCTS2, RETREG1, FDX1, RWDD4, SNX25, ING2, AASDHPPT, CFAP97, LOC389247, LRP2BP, KDM3B, MSANTD4, TMEM38B, SPATA24, ITSN2, LSM11, SLC25A4, CENPU, PAIP2, ETF1,
HMMR, CHORDC1, CUL3, CCNA2, HADHA, ASF1A, FCRLB, CPSF3, KCNMB4, EZH2, MATR3, CCDC69, SPATA9, IK, USP7, NUP43, CDC23, TMEM126B, EED, ARPC2, TTC1, SLU7, FAM184A, OTULIN, TRMT61B,
HNRNPA2B1, LYRM7, C1orf220, GPR180, CUTC, UFSP2, TAF7, HNRNPH3, UBE2D2, NLRC4, TTC19, SFXN1, SIGLEC10, PILRA, ZSWIM7, HNRNPL, PHF10, PPP1CC, CDC25A, METAP2, LOC729088, C6orf120, MAP4K1, GTF3C3, HECA,
ZNG1E, HIKESHI, MTMR12, NUDCD2, SLC11A1, CBFB, MRPL42, UBE2E1, VEZT, DCUN1D5, DNAJC21, GNB3, KCNN3, TTC33, ANKRD42, GUF1, FAM53C, NT5C1B-RDH14, NR3C2, RDH14, LOC100507462, BCL6, LOC100506127, CDKN2AIP, TGDS,
EXOSC9, CENPA, RMND5B, ABCA11P, USP12, KIF9-AS1, KLLN, ZNF195, MT-ND6, NEK4, PPM1K, ZNF286A, FRA10AC1, THG1L, TSLIG3A, SMIM8, CCDC102B, SAXO2, MAPRE2, PPP3R1, ATF7IP, ORC6, PROX2, CCDC28A, TBX21,
TYW2, DLG2, CCDC90B, ANKRD46, FANCD2OS, RPAP3, CCDC167, HAT1, MIR3198-2, ACTR3, SIMC1, RAN, PLCG2, GFM2, THAP12, ZMAT2, LOC100507258, CYFIP2, TMEM232, WTAP, DENND6B, GPR75-ASB3, STX17, HDIP1, ZNF876P,
FER, FLJ37201, ASB3, SENP8, TCP1, CCDC18, LOC283887, NCOR1, TATDN1, WEE1, CWF19L2, RFC3, RAB30-DT, CASP3, TMEM126A, PAICS, RFESD, NSMCE2, E2F5, PPM1G, CDV3, UIMC1, PDCD2, MTA3, USP2,
COQ10A, EIPR1, ARL5A, EIF4EBP2, SNRNP27, BLMH, BRWD3, DCP2, GPN3, MCM6, WASHC5, CUL5, SNHG4, MTFR2, NDUFB3, AP3M1, LOC100507501, RMI1, MOB4, SWAP70, PPP2R3B, FRG1, FGD6, MAP3K7CL, RALGPS2,
SPDYA, CYB5R4, YBX1, NAA16, ZNF33A, METTL5, LOC100506282, BUB1B, RASGRP3, CCDC138, ITGAM, EPS15, CSK, CCNY, EIF1B-AS1, TAF1B, INTS8, EPM2A, LOC440600, DLEU2, ANP32B, LOC100506302, RSRC2, RELL2, REPS1,
MIR17HG, FANCD2, TERF2, SSB, KRABD5, B3GLCT, PUDP, PAK1, TLR9, BRD7, ATAD2B, SCAF8, MT-TA, CCDC13, MAPK9, HSPD1, CLNS1A, TCF4, MMS22L, LYSMD2, TCP11L2, ITPR2, RAP1A, MSH6, C5orf34,
TARDBP, MIR3655, CCT8, LOC285819, UBLCP1, INTS4, ZNF718, LIPE, TAF5, NFATC1, ACSL1, ZNF346, ODC1, CCNC, RDM1, HNRNPC, OXCT1, PHF6, C4orf33, WAPL, GATC, EEF2K, RNF139, WIPF1, NDUFB9,
CNOT2, HELLS, GTF2IRD2P1, MIR4461, CSNK2A2, MND1, SMAD9, SLC35D1, PCMT1, ZFAND4, ZNF619, ELL3, DNAAF3, NUDT7, HNRNPR, RASGRP1, SQLE, ZEB1-AS1, STAC3, LOC283693, MOB1B, ZKSCAN4, LOC100506071, FBXO5, EIF2B4,
ABRACL, SMAP2, MTMR2, ZCCHC10, SNORD4A, GRK6, FAM186B, ROCK2, EGLN1, RFTN1, WDR41, EIF4E, CEP19, TMEM116, CEP83-DT, HM13, DNAH6, MIR4700, TFB1M, TOP1, DANCR, CENPC, NAP1L4, HDDC2, ZBTB35,
NODAL, RMI2, FAM53B, SUZ12, PPP2R5C, DCK, WDCP, PRKAR2B, CEP83, LCP1, PRKRA, ATPSCKMT, RAPGEF5, SNORA20, METTL21A, TBX10, LOC100127974, RUVBL1, RPS7, LOC256880, MCM5, PPP6C, IWS1, SARNP, SIAH2,
PNRC2, THOC3, POLD4, RAB3GAP2, DDX1, PARP11, EPC2, SNRPD3, PA2G4, PRKAR2A-AS1, STAMBPL1, TEX9, IQCB1, SNORD96A, PDS5A, PPTC7, ITGB3BP, HVCN1, ZNF100, PLEKHF2, CPEB4, HNRNPA3, BRIX1, DDX46, LOC143188,
XTBD1, MBNL1, NDUFAF6, PRMT9, GRK3, EML6, LOC100287329, CWC27, SLTM, RAD1, BFSP2, LOC100130219, CRYBB2P1, SENP2, PSTPIP1, MKLN1-AS, NLRC3, RPL17, RACK1, LOC100507250, NSD1, CENPH, HNRNPK, BRCA1, ESCO2,
RNASEH1, SCOC-AS1, POU2F2, GTF3C2, POP5, LOC100506083, DNAJC24, LOC727896, COMMD8, CD72, RUMY1, PLK4, COP1, LPP-AS2, SPACA9, TTC32, EBLN3P, SOS1-IT1, CAMK1, ATG4C, BLM, NSMCE4A, TSGA10, PCED1B, IDH3A,
RCBTB2, PAQR3, NR6A1, ZNF512, EIF2S3, MYBPC3, KNSTRN, IMMP1L, STRBP, CNBD2, NCBP1, PSMB1, BRD8, HMGB1, SERBP1, GNA13, RIMOC1, NPIPB4, AKAP7, CDC42SE2, WDR76, SNORD63, HSD17B6, CD22, PRPF38A,
DYNC2LI1, MAT2B, SNORD58B, SF3B6, MED6, MFAP1, POLR3GL, SPAST, KLF12, HDAC3, RTN4IP1, ECT2L, RPL6, RFC1, SAAL1, AURKAP1, DDX3X, ADSL, VRK1, XPNPEP3, KCNIP2, C10orf143, PPA1, TSLIG3B, KLRG1,
RFXAP, TRANK1, FYN, NARS2, HSPA9, MRPL18, EIF3K, NOTCH4, MNS1, CCDC78, LTV1, ENO4, TRMT10A, ALKBH8, TNFRSF13C, SRSF10, ZCCHC7, BEND7, STPG3, STPG3-AS1, SCLT1, ZNF721, SNRPD1, LCTL, TOPBP1,
MMADHC, NPM1, FNBP1, VTA1, POLA2, OGG1, CDK1, PUM2, COL9A2, ESCO1, ZWILCH, LOC554206, PRPSAP2, LRRC23, BCL2L11, CDK14, PPIP5K2, ZNF691, PRCP, LOC100506114, GTF3C2-AS1, ORC2, RBM26-AS1, ORC1, TMEM65,
MAP4K2, KCNIP2-AS1, PCNP, ZNF267, TEC, HSPE1-MOB4, MYADML2, RPL17-C18orf32, LARP7, PNLDC1, NCAPG, ZNF480, ZNF563, SNORA84, MIR3651, MDS2, C10orf95-AS1, PAPSS1, LOC100506379, AUNIP, POU2F1, ACTR2, RINL, MORC2, GPBP1,
GPN1, TAF15, ANXA2R, BCLAF1, RPS26, C5orf22, HNRNPD, MIR761, RTRAF, RMND5A, CPSF2, EIF1B, RPL21, BNIP1, SRRM1, PRPF40A, PSMA4, INPP5B, INPP5J, TSPAN33, MT-TG, LOC100289092, CBR4, MNAT1, OSBPL10,
DENR, WDR43, PPHLN1, CDKL3, MLH1, DNA2, BORCS8-MEF2B, TTF1, LOC202181, CENPV, CDC25C, MT-TL2, ZNF138, MEF2B, SERTAD2, RUMY2, ARHGDIB, CXCR5, MT-TN, PA2G4P4, SIRT1, GEMIN8, C9orf78, ZNF763, MIR1244-1,
CAB39L, EMSY, ITGB1BP2, CENPM, FKBP5, YTHDC2, IMPA1, ZNF248, LOC100507557, LRRIQ3, ASB13, QRSL1, HDHD2, UBE2D3, LOC400590, CCDC126, CYTH1, LOC100506014, CATSPER3, HNRNPLL, UBAC2-AS1, FOXD2-AS1, CPNE5, KHDC1, SEPTIN1,
ITGAX, LOC642361, HINT1, DAAM1, RPL36A, TMEM161B-DT, TAOK3, PAG1, ZNF286B, SNRNP25, SLA2, ZNF684, UBL7-DT, RAP1GDS1, PWWP2A, SATL1, TBP, SNORA29, ARID1B, IREB2, RAD17, LOC100506639, MRPL36, PGGT1B, ZSCAN5A,
DCPH1, MED28, COCH, CEP120, ELAC1, BBS7, PLAGL2, ZBTB14, NAA15, SPRYD7, MALINC1, ACAT2, RAET1K, CCDC82, NDUFA2, RBBP7, ANKRD44, ANAPC16, PGAP2, LOC100505932, PPP3CB, PTTG1, ZUP1, SNORD24, DDIAS,
OGFRP1, ARPC3, MTHFD1L, ELF1, UBE3A, HMGN1, CAMLG, MICOS10, SOD1, ANP32A, UTP6, H2AZ1, PPAT, HAPSTR1, C16orf86, POLQ, CBLB, SPARCL1, QTMAN, EIF3CL, STX18-AS1, PEX3, CD74, HAP1, ANAPC10,
RRM1, TFEB, TBPL1, LOC644936, TRIM52, SAMM50, TAF8, PIP4K2A, SFT2D1, FAS, TEFM, CCT5, B4GALT6, RPL37, ACSBG2, ZBTB2, NFYC-AS1, NPIPB5, RPS10P7, TSLIG2, MT-TS2, PIK3AP1, SNORD65, PSME3IP1, RWDD2B,
PCBP2, HIGD1A, IRF2, TMEM131L, SP140, SLC2A5, PMCH, CD79A, ATP6V1G2, ROCK1P1, CNTRL, C1D, NDC1, OPRL1, CYP4V2, STAT5A, SET, CCDC62, ME2, MIF4GD, TRIB1, TIAL1, RSF1, SLC25A51, ANP32CP,
RFC4, CD37, ZNF607, RPL39, MRPS27, COPS4, DNAJC18, SNORD15A, LOC100507306, WDPCP, RFC5, TUBB4A, KPNA3, PPP6R1, MYBPC2, TMOD2, ACYP1, MTRF1L, HAUS4, USP2-AS1, CCT7, PALD1, RASAL1, SMC1A, WDR4,
INO80C, ZFAND6, LOC646719, GEN1, LOC646778, OTUD6B-AS1, KDM4A-AS1, MEIG1, FKBP3, NLK, SNORA53, PPIL3, SUMO2, APIP, PLCB2, TMA7, RPS27A, CD27, SLC9A5, UBE2V2, LIMD2, RBX1, SMARCB1, SNORD98, TBCC,
DNAJC8, TAS1R3, LRR1, MT-CO1, FAM81A, PFN4, LOC100506674, ZSCAN12, ZNF543, PTPN6, PITHD1, CEPT1, PSMA3, RPS24, LOC100506248, TRIM34, CLASP2, AK9, FES, SBF2-AS1, SNORA66, ZNF385C, SYPL1, PARP1, YIPF4,
RAD51, ROCK1, MYO9A, GABPA, CCDC122, STOX1, DUT, HAUS1, MYCBP, GCA, TPI1P2, SLC4A5, PVT1, SLC12A2-DT, GJA9-MYCBP, GRB2, MAP3K8, OSTF1, THUMPD3-AS1, RUMY4, CCDC28B, SSRP1, SNORA14B, NPPA, ATP6V1A,
MT-TK, S1PR2, SF3B1, CES3, DOK3, GTPBP8, AMFR, TLR1, FANCM, SKA1, TCHP, RHOT1, FP6628, DR1, ETAA1, UBE2I, ZKSCAN8P1, BIRC6, CPSF4L, CCDC192, PRDM10, PRDX3, GKAP1, DDX19B, ZSCAN29,
MTF2, NAP1L1, YEATS4, TMEM268, APLF, AGBL5, SRSF11, LOC728613, PPP1CB, ESR2, AGL, LPXN, CEP43, GMCL1, LOC100507634, ITGB2, MIR600, MT-TE, TRAPPC8, LYPLA1, MYO15A, DCAF12, ZNF22, ICA1L, CCDC81,
CATIP, CEBPZOS, ASPNAT, PNKD, GTF2E2, ZNF561-AS1, SLC25A19, EMC3-AS1, CXXC1, ATP5PB, TTC27, SNORA50C, AAAS, KIF2A, C17orf75, RPL13AP5, VAMP1, GON7, MCM3AP-AS1, ZNF571, RABGAP1L, LOC100128164, INVS, LIMS2, RND1,
GCH1, RBM26, WDR70, SLC68A1, LOC100507599, ACTR6, SASS6, RAB30, CNOT6, ABT1, RBM17, PARP14, BCAS4, NFYC, CAAP1, SCIMP, LOC401052, NSRP1, ZNF596, EYA3, DARS1, MIOS, ALG8, TRIM9, ZNF622,
XRCC5, SLC25A33, SNORA50A, PUS10, RPL7A, NXPH4, NIF3L1, LCMT1, LRRC40, WAS, LGALS9, ATP8A1, KLHL23, ZNF490, SNRPG, BMF, ITPKB, MTX2, UPB1, SNRPF, PLCXD1, ASPHD2, LOC646021, SNAP23, LCK,
LOC100506922, CCDC43, RPS4X, CHAF1A, POLE3, COPS2, DMAC2L, PHOSPHO2-KLHL23, XPNPEP1, LOC100287042, SNORA62, ANAPC5, ZGRF1, ATXN10, SNORD69, POU6F1, KIAA0040, NOL9, LOC100652897, XRCC4, SNORA27, MYBL2, ALOX12B, LOC100289361, CCNJ,
RADX, LOC100508408, ATAD5, EIF2S2, GCSAM, POMP, RTCA, GMIP, LSM14A, GINS2, THUMPD2, SETD6, GABARAPL2, MARS2, RPA3, NKAP, BCDIN3D-AS1, NSUN2, POMGNT2, PPP4R3B, DMXL1, ARHGAP11B, TXNDC16, PFDN1, EPCIP-AS1,
MDP1, CFAP119, MIR4469, SF3A3, FIG4, NEK3, PIGL, CAPN11, CD99P1, PREB, LYRM1, RPL41, GEMIN8P4, SLC25A46, ZNF253, TMEM135, SNORD100, C1orf54, NDUFAF1, TBC1D1, TENT2, TRIM72, DNAJC12, PAK6, LIN9,
GPLD1, GHRLOS, SMIM20, IPO5P1, SRRD, C10orf95, GSDMA, VPS33A, ZNF184, CHN2, PTEN, LOC731605, CAPZA1, FBXO10, ITGB7, PARG, DESI1, FASTKD3, CARS1, REV1, ERH, BLOC1S6, COQ3, SUMO1, BTBD18,
MIR1204, RWDD1, LOC100506562, PDE6D, PKIG, SPAG5-AS1, NIPBL, FAM107B, GTF2H2C_2, ARRDC3-AS1, APOBR, THAP6, TUBGCP4, BOLA3, GSTCD, LTB, CNOT1, STIM2, OMA1, LINC01431, CCDC162P, MT-TH, RHOA, PPP2R3C, MKNK2,
LINC00987, PRPS1, ULK4, SNORA26, SMA4, EFCAB10, UCP2, MAML3, UPF3B, TTLL13, NASP, MIR600HG, SEMA4A, ZCWPW1, TSPAN18, ATG12, ZFP62, EIF4B, RASGRP4, RPS13, REXO4, SLC71A3P, SUPT7L, PBK, ACE,
PSMA1, RPS3A, CDCA7L, IRAK4, TERF1, BPNT1, MTRF1, TRMT5, LBR, ZNF671, RBM38, XRCC6, MDH1, CCDC12, PAIP2B, GTF2H2, LCLAT1, DENND4A, RCHY1, SREK1, MGC16142, PSMB2, ATP5PF, BCL2L2-PABPN1, CEP135,
CCDC117, ATPAF1, MSL3, AGTPBP1, POLR2D, MIX23, PGBD4, SNORA13, LOC649330, CHAC1, ZNF10, LAP3, RASSF2, NMD3, LINC00663, NUDT5, GCHFR, DYRK2, GPAM, RBM45, LRRC57, STAT5B, TPGS2, MTREX, THAP10,
EIF5B, MYO1F, SGO1, ATPAF2, CKS2, MCF2L2, PTRHD1, RBBP4, ZNF430, IGF2BP1, ZNF493, DNAJC27, FBXO11, NSUN6, DACT3, CYB561A3, TIAM2, SNORA65, ZNF709, ZDHHC21, VDAC1, ZNF738, PSIP1, NAE1, CC2D2B,
SMG1P7, LOC100270804, DROSHA, CCDC32, TOB1-AS1, DNAI7, ANKLE1, LSM6, HNRNPCL1, USP34, HIBCH, GNAT2, RAB11FIP2, OSBPL11, RAD51C, ZFP30, TTC21A, SS18L2, PRDM15, SYNC, ATP5PO, UBXN2A, SFXN2, SETDB2, MORC2-AS1,
PRMT6, LOC390937, ZRSR2, GLCCI1, PABPN1, EXOSC1, WBP4, MGAT3, CTCF, CCER2, LOC100506548, AP1S3, BMP2K, CCT6B, LRRC37BP1, CIAO2A, MCPH1, MRPS30, HERC3, VAMP8, MAD2L1, SNHG21, TOP2B, RIMS3, PPP2CA,
CHAC2, UBB, PBX2, FOXP3, ATG3, MRPS31, SNORD67, DNM1P35, API5, DRG1, PPM1L, ABHD3, TAF11, PIERCE2, ELF2, ACER3, KHDRBS1, SRSF9, TBC1D10C, NUSAP1, ABRAXAS2, LOC389765, FCER1G, ZNF814, LOC400927,
PHAX, DPH3, STIM1, RPL36AL, LOC285074, CZIB, STK17B, SMARCA5, MZT1, ZSCAN16, C2orf68, NECAP2, ABCC4, PSTK, TADA2A, ADA, SPDYE3, NCAPH, TSN, UTP3, PTER, UCHL5, TRIB2, ZNF37BP, IFT54,
MYLK3, FABP5, CFAP70, TMEM225B, TATDN3, RPSA, ENOPH1, UBE2N, PTPRCAP, TIPIN, RHOG, IKBKE-AS1, C15orf40, ELP3, SMC2, MSH3, STK4, TNFAIP8, ZNF266, TMEM183BP, HADH, SOS1, RNF138, RARS1, BGLAP,
NHLRC4, IPO11, PRKCE, ZNF554, AP4E1, SNORD60, HELQ, SF3B5, TRAF5, ELAVL1, ALG6, POLN, STARD7-AS1, GNAZ, NOAZFP, CDC7, GLRX3, TAF12, LINC01530, UBL5, PAPOLA, USP30-AS1, REM2, NSL1, SLC30A6,
SNORD21, YWHAQ, ATP23, ST6GAL1, GLRX, ZNF652, MPZ, CPT2, PEX5, ZNF213-AS1, FBXW11, ADORA2A-AS1, GPALPP1, SNORD58C, CEP76, MPC1, NEIL1, INIP, NPIPB11, TBCA, NAA35, NIN, RINT1, SAXO4, LINC00652,
CLEC4A, ZFR, RUFY3, DICER1, FAM216A, HNRNPA1L2, ZFP69B, SLC25A42, POC1B, HNRNPA0, HSPE1, RASGRF1, LOC153684, NEDD1, CLINT1, YARS1, ATP6V0A2, BPTF, LOC654841, COX15, FBXO45, ARMH1, ZC3H15, ZNF137P, NEDD8-MDP1,
CARMIL3, SLBP, FIP1L1, NUP98, SUV39H2, HACL1, KTN1, IFT80, NCOA3, HPF1, ANP32AP1, LOC100505716, UPRT, ANP32E, CORO1A, KPNA5, CARD8-AS1, HMGN5, LOC648771, GGNBP2, FBXO30, DCAF17, MT-TT, NCKAP1L, DNM1L,
DHDH, PHKA2-AS1, COX18, PDSS2, KIF27, LOC100506136, RGS2, CDADC1, PIK3CD, ZNF273, CCNB2, NEK1, SNORD38A, LYL1, COX17, ICAM3, MAP3K7, LOC644656, NCOA2, KCNQ1OT1, LOC100507487, SMC6, NACA, SEPTIN6, ACADM,
SLC6A16, CNFN, ASCC1, TLL2, PROB1, GOLPH3, WNK1, CD4, GSTM1, NNT, CAMK2B, ATP5MC3, MCUB, PCF11, TLR6, LOC100289230, TAMM41, ABHD17B, NLRP9, GHRL, TP53INP1, SLC4A1AP, PPIG, THAP2, PROSER1,
ZBTB24, MED7, BRAP, RPL11, ATP5F1A, ZNG1B, CNOT11, CAMKMT, MRPL39, C12orf76, ZKSCAN2, PPIH, NHP2, IZUMO4, LOC642441, LIAS, ENTPD3-AS1, FBXO48, ZNF714, ADORA2A, SMIM19, ADNP2, PARPBP, CEP57L1, KTN1-AS1,
SIRT4, METTL17, SAXO6, DZIP3, TMT1A, WASH7P, PLRG1, C11orf58, UNC119B, LSM8, GUSBP1, LILRB3, ANGPTL6, RNF8, CDCA8, RNASEH2B, TASOR2, FAM78A, COIL, LOC100272217, DCLRE1C, RPL23, INAFM2, PDK3, NDUFAF7,
PFDN6, MDH1B, RAB33B, SETD2, PTMA, SKP2, EIF3A, SUZ12P1, DIPK1A, LCORL, LINC03124, C8orf44, ZNF670, TTLL3, MAD2L2, PAAF1, LYN, ZNF22-AS1, BCDIN3D, TMEM242, ZRANB2-AS1, EAF2, LPAR5, CDCA7, SEPHS1,
OIP5, SECISBP2, LOC100288842, PANK2, RPL34, PLCL2, GEMIN7, SNORD16, TEX22, HMG20A, SDHAF4, FIBP, BACH1, BMS1P20, LINC01126, BRD3OS, ZNF571-AS1, EID2, ZHX2, RNF5P1, CLK4, DORIP1, ACKR2, OIP5-AS1, LARS2,
TIFA, ZNF708, TFAM, FCHSD1, SH3BGRL, MFSD6, RSL24D1, DNAAF10, CCNE1, DPF1, PDXP, SHMT2, MIR4680, TRAPPC2, SLC15A3, LINC00339, RPL9, ZBTB25, ATE1, MCM10, SNW1, GNL3, CD27-AS1, KRCC1, CENPK,
SYNCRIP, LOC728323, HCLS1, KCTD20, FAM120B, ODAD3, UVRAG, LINC03040, RAB3GAP1, ARHGEF6, COL4A3, PPIL4, KHK, MINPP1, PLEKHA5, CARD8, PVRIG, PRMT3, MIR1307, PCGF6, HNRNPA1, CLHC1, ZNF407-AS1, MAST1, DDX59,
ZNF557, MGME1, GNPAT, RBIS, ZNF700, SLC25A23, KDM2B, GTSE1-DT, NME6, RPL24, DNAH11, LINC01134, NSA2, MCM3
